# regulation of mitotic nuclear division

Organism: Candida tropicalis MYA-3404
Source: Gene Ontology annotations
Aspect: biological process
Evidence codes: IEA electronic annotation

Any process that modulates the frequency, rate or extent of mitosis.

Genes annotated directly (1):
- CTRG_00903 (protein kinase): acts upstream of or within, IEA

Further genes annotated to more specific terms (6):
MMS21 MPS1 SGO1 BUB2 CTRG_03964 MAD2

Identifier: GO:0007088
Synonyms: regulation of mitosis
Parent terms: is a regulation of mitotic cell cycle; is a regulation of cell cycle process; is a regulation of nuclear division
Regulates: regulates mitotic nuclear division
Child terms with annotated genes: negative regulation of mitotic nuclear division (5); positive regulation of mitotic nuclear division (1)
